regulation of stress fiber assembly
Homo sapiens, Harmonizome dataset GO Biological Process Annotations 2023

Any process that modulates the frequency, rate or extent of the assembly of a stress fiber, a bundle of microfilaments and other proteins found in fibroblasts. (Gene Ontology, GO_0051492)

Link: http://amigo.geneontology.org/amigo/term/GO_0051492
Set type: biological process
Association: gene-biological process associations from curated gene annotations
Measurement: association by literature curation

Genes (76):
TPM1 EPHA1 RHPN2P1 ASAP3 WAS TJP1 PPM1F TGFBR1 PFN1 ARHGEF10L S100A10 CLASP1 PFN2 CCDC88A RHOC LIMK1 RAPGEF3 ROCK2 SFRP1 ACTG1 LPAR1 FERMT2 FHOD1 TESK1 CARMIL1
ARHGEF10 ARAP1 SORBS3 RGCC NF2 ARHGEF18 WNT11 WASF2 CCN2 PAK2 ARHGEF5 TACSTD2 ALMS1 PAK1 CGNL1 SYNPO2L CLASP2 PIK3R1 CD47 MET INPP5K TSC1 PTGER4 ARHGAP6 ARHGAP28
NELL1 ROCK1 ITGB1BP1 PPM1E EVL PHLDB2 PPFIA1 TMEFF2 LIMCH1 SLC9A1 CDC42 MYOC RHOA ARHGEF15 RHPN2 RAC1 TGFB3 ABL1 APOA1 PXN GPR65 DYNLL1 SERPINF2 STMN1 RHPN1
F11R
